MCEE
Homo sapiens, miEAA, NPInter mature

microRNAs (3):
- hsa-miR-154-3p
- hsa-miR-214-5p
- hsa-miR-340-5p
